# decreased chromatin binding at rDNA replication fork barrier

Organism: Schizosaccharomyces pombe
Source: PomBase single-locus phenotype annotations

A molecular function phenotype in which occurrence of chromatin binding by a gene product (usually a protein) at a replication fork pausing site within the eukaryotic rDNA repeat spacer in a mutant is decreased. The affected gene product may be encoded by the mutated gene, or by a different gene, and may normally bind DNA, protein, or both in chromatin.

Genes whose perturbation gives this phenotype (1):
- lsd1 (histone demethylase SWIRM1): lsd1-E918 (partial_amino_acid_deletion, Not assayed or wild type, Chromatin immunoprecipitation experiment) PMID:23260662

Identifier: FYPO:0003091
Synonyms: decreased chromatin binding at ribosomal DNA replication fork barrier; reduced chromatin binding at rDNA replication fork barrier
Parent terms: is a decreased chromatin binding
